SENSE ORGAN
Homo sapiens, Enrichr library TISSUES Curated 2025

Set type: genes or proteins expressed in a tissue or cell type
Resource: https://tissues.jensenlab.org/Search

Genes (1711):
A4GALT, AASDHPPT, ABAT, ABCA12, ABCA13, ABCA4, ABCB10, ABCB8, ABCC5, ABCD4, ABCG1, ABHD11, ABLIM1, ABRAXAS2, ABTB3, ACAD11, ACADS, ACAP2, ACER3, ACOD1, ACOX1, ACSL4, ACSS1, ACSS2, ACTG1,
ACTN1, ACTR2, ACTR6, ACVR1B, ADAM15, ADCY4, ADCY6, ADD2, ADGRA3, ADGRF1, ADGRF4, ADGRG4, ADSL, ADSS2, AEBP2, AFG1L, AFG3L2, AGMO, AGO2, AGPS, AGRN, AGTRAP, AHCYL1, AHNAK2, AIPL1,
AK1, AK2, AKNA, AKR1B1, AKR1B10, AKR1B15, AKR1C2, AKR1C3, ALAD, ALDH1A1, ALDH1B1, ALDH3A1, ALDH4A1, ALDOC, ALG11, ALG12, ALOX15, ALPK3, ALS2CL, AMDHD2, AMER2, AMPD1, ANGPTL7, ANK2, ANKRD10,
ANKRD13C, ANKRD33, ANKRD35, ANKZF1, ANO2, ANP32E, ANTKMT, ANXA4, AOC2, AP2S1, AP3M1, APH1A, APIP, APOD, APOE, APOLD1, APP, ARB2A, ARF1, ARFGAP2, ARHGAP11A, ARHGAP17, ARHGAP24, ARHGAP32, ARHGAP36,
ARHGDIG, ARHGEF10L, ARHGEF19, ARHGEF37, ARID5B, ARL11, ARL4D, ARL6IP4, ARMC10, ARMC8, ARMCX3, ARMS2, ARR3, ARRDC2, ASAP3, ASB15, ASB16, ASB18, ASMT, ASPSCR1, ASRGL1, ASTN2, ATAD2, ATAD3A, ATG16L2,
ATG3, ATOH7, ATOH8, ATP13A4, ATP13A5, ATP1A4, ATP1B1, ATP1B2, ATP2A1, ATP2A2, ATP5F1A, ATP5PF, ATP6V1B2, ATP6V1C2, ATP6V1H, ATP8B3, AUNIP, AUP1, B2M, B3GAT3, B4GALNT3, B4GALT3, BAG3, BAIAP2L2, BBS12,
BCAR1, BCKDHB, BCL10, BCL11B, BCL2L11, BCL2L13, BCO1, BEST3, BEX3, BFSP1, BFSP2, BIVM, BLOC1S3, BLOC1S5, BMAL2, BNIP2, BOLA2B, BOP1, BPIFA2, BPIFB1, BRD1, BRF2, BRSK2, BSG, BTBD6,
BTN2A2, BTN3A2, BUB1B, BUB3, BZW1, C1GALT1C1, C2CD3, CA12, CA13, CAAP1, CABLES2, CABP1, CABP2, CABP4, CABP5, CACNA1F, CACNA2D4, CACNG6, CADPS2, CALN1, CALR, CAMSAP1, CAMSAP2, CAMTA2, CAPRIN1,
CAPZA2, CAPZB, CARD8, CASP3, CASP9, CBFA2T2, CBFB, CCDC117, CCDC14, CCDC88B, CCNF, CCNG1, CD44, CDC20B, CDC42EP4, CDC50B, CDC73, CDCA7L, CDH15, CDH23, CDIP1, CDK5RAP2, CDK6, CDPF1, CDR2,
CDS2, CDYL, CEACAM6, CENPE, CENPL, CENPP, CEP170B, CEP41, CERKL, CERS6, CES3, CFAP73, CFH, CHD1L, CHD7, CHEK2, CHN1, CHRFAM7A, CHRM5, CHRNA1, CHRNA10, CHRNA5, CHRNB1, CHRNG, CHTOP,
CHURC1-FNTB, CIAO2B, CIRSR, CISD2, CKB, CLASP1, CLCA2, CLCN2, CLCN3, CLCN4, CLCN7, CLDN9, CLDND1, CLEC4F, CLNS1A, CLRN1, CLTB, CLUL1, CNFN, CNGA1, CNGB1, CNGB3, CNOT8, CNPY2, CNRIP1,
CNTNAP2, COCH, COG2, COL12A1, COL4A2, COL4A4, COL4A6, COMMD7, COPG2, COPS5, CORO2A, CORO6, CORO7-PAM16, COX6B1, COX6C, CPA6, CPE, CPLX1, CPLX4, CPSF4, CPT1A, CPT1B, CPT1C, CRB1, CRB2,
CRB3, CREB1, CREB3L2, CREBRF, CREG1, CRIPT, CRK, CRMP1, CRX, CRYBB1, CRYBB2, CRYBB3, CRYBG2, CRYBG3, CRYGA, CRYGC, CRYGD, CRYGS, CRYM, CRYZL1, CST5, CSTA, CTPS1, CTSH, CTSV,
CUEDC2, CUL7, CUX1, CWC22, CWC25, CXCL10, CXCL16, CXCL2, CXXC5, CYP26B1, CYP4F3, CYP4V2, DACH1, DAPL1, DARS1, DAXX, DBN1, DBNDD1, DBNL, DCAF11, DCUN1D4, DDI2, DDIT4L, DDX42, DDX46,
DDX47, DDX50, DDX51, DENND6A, DFFA, DGKI, DGLUCY, DHFR, DHRS3, DHRS7, DHRS9, DHX34, DIS3L, DLC1, DLG1, DLGAP5, DLK2, DLX2, DLX3, DMD, DNAH11, DNAH9, DNAJC16, DNAJC5, DNPEP,
DOCK9, DOK6, DPH2, DPH5, DPY19L4, DPYSL2, DPYSL4, DRAM2, DRD2, DSG3, DST, DSTYK, DTD2, DTNB, DTX3L, DUT, DYM, DYNAP, DYNC2H1, E2F2, E4F1, ECH1, ECM2, ECSIT, EDAR,
EDC3, EED, EEF1B2, EEF1G, EFCAB11, EFHD1, EFNB1, EFR3A, EGFLAM, EIF1, EIF2AK1, ELF3, ELOVL4, ELOVL5, EMC8, EML5, EMP1, EMP2, ENO1, ENO2, ENTREP2, EOGT, EPAS1, EPB41L2, EPHA4,
EPHA5, EPHA8, EPHB1, EPRS1, EPS8, ERC1, ERC2, ERCC5, ERLN, ERO1A, ERVMER34-1, ESRRG, ESYT1, ETHE1, EXOC7, EXOC8, EXT1, EYA2, EYA3, EYA4, F2R, F2RL2, FABP5, FABP7, FADS2,
FAIM, FAM120B, FAM13A, FAM161A, FAM168B, FAM184A, FAM20B, FAM47E-STBD1, FAM53C, FANCE, FANCL, FASN, FASTKD1, FBH1, FBXL4, FBXO44, FES, FETUB, FGF11, FGF12, FGF13, FGF14, FGFBP1, FGFR2, FHIP1A,
FIP1L1, FKBP15, FKBP8, FLYWCH1, FMN1, FN1, FN3KRP, FNTA, FOSL2, FOXE3, FOXP1, FOXP2, FOXRED2, FPGT, FREM2, FRMPD1, FRMPD2, FSCN1, FSCN2, FTO, FUNDC2, FUZ, FXN, FZD1, FZD5,
FZR1, G6PC2, G6PC3, GABRB3, GABRR1, GABRR2, GALNT14, GALR3, GAPDH, GARS1, GAS2L1, GAS7, GBP6, GDAP1L1, GDI1, GDPD5, GFM1, GFRA1, GGA2, GID4, GINS4, GJA3, GJA8, GJB7, GLO1,
GLRX, GLUL, GLYAT, GLYR1, GMDS, GMPPB, GNA11, GNAL, GNAS, GNAT1, GNAT2, GNB3, GNE, GNGT2, GNL3, GNPTG, GOLGB1, GOLM1, GOLPH3, GON4L, GORASP1, GORASP2, GPC1, GPLD1, GPN2,
GPN3, GPR143, GPR152, GPR155, GPR75, GPX4, GRHL3, GRID1, GRID2, GRIK1, GRIPAP1, GRK1, GRK7, GSDMA, GSDME, GSG1, GSK3A, GSK3B, GSN, GSTM4, GSTO1, GTF2F1, GTF2F2, GTF2H3, GUCA1ANB-GUCA1A,
GUCA1C, GUCY1B1, GUCY2D, GUCY2F, GUK1, H2AC19, H2AJ, H2AZ1, H2BC15, H2BC18, H2BC26, H3-3B, H4C15, HACD3, HADHB, HAGHL, HAUS6, HAUS8, HBEGF, HDAC2, HDAC5, HDAC9, HEBP2, HECTD4, HERPUD1,
HES2, HEXA, HEXIM2, HINFP, HINT3, HIRA, HKDC1, HLA-G, HLCS, HLX, HMGB3, HNRNPA0, HNRNPA1, HNRNPC, HNRNPK, HNRNPU, HNRNPUL1, HOXC13, HOXC8, HOXC9, HPCA, HPS3, HPS5, HR, HROB,
HS6ST1, HSCB, HSD17B11, HSD17B14, HSPA2, HTN1, HTN3, HTR1D, HVCN1, ICE1, IGDCC3, IGF2BP3, IGFBP2, IGFLR1, IGSF21, IL20RB, IL32, IMMP1L, IMPG1, INF2, INHBA, INTS13, INTS3, IP6K1, IP6K3,
IQSEC2, IRF3, IRF6, IRS1, ISL2, ISLR, ISOC1, IST1, ITGBL1, ITM2C, ITPK1, ITPRID2, IWS1, JAM3, JPT2, JTB, KAT14, KAT2A, KCNAB2, KCNB1, KCNC3, KCNE1, KCNIP4, KCNJ12, KCNJ13,
KCNJ2, KCNMA1, KCNMB4, KCNQ2, KCNQ4, KCNQ5, KCNS1, KCNS3, KCTD10, KCTD12, KCTD16, KDM1B, KDM2A, KDM3B, KDM5A, KDM5C, KHDRBS3, KIAA0753, KIF12, KIF13A, KIF16B, KIF17, KIF1A, KIF20A, KIF3A,
KIF4A, KIFBP, KIFC3, KIRREL2, KITLG, KLF10, KLF4, KLHDC3, KLHL18, KLHL23, KLHL30, KLHL34, KLHL40, KLRG2, KPNB1, KREMEN1, KRT1, KRT12, KRT13, KRT15, KRT17, KRT3, KRT4, KRT76, KRT78,
KRT84, LACRT, LAMB3, LAP3, LARP4, LCLAT1, LCN1, LEPROTL1, LGALS12, LGSN, LIM2, LIMS1, LIN37, LMBR1, LMCD1, LMNB1, LMNTD1, LMO1, LMO4, LOC102723553, LOC102724560, LOC102724652, LOC112694756, LONP1, LOXL4,
LPCAT1, LRFN4, LRIG1, LRIT1, LRIT2, LRP12, LRP8, LRRC38, LRRC8E, LRRN4CL, LRWD1, LSM1, LSM10, LSP1, LTA4H, LTK, LUM, LY6D, LYPD2, LYPLA1, LYRM1, LYSMD3, LYSMD4, LZIC, MACC1,
MACROD1, MAGED4, MAGED4B, MALSU1, MAML3, MAN1C1, MANF, MAP3K13, MAP3K5, MAP3K8, MAP4, MAPRE2, MATK, MAVS, MBOAT1, MBTD1, MCTS1, MCU, MDH2, MDM2, MEA1, MED15, MED24, MED25, MED30,
MEF2D, MEGF10, MEIS2, METTL25B, METTL2B, METTL9, MFAP5, MFGE8, MFSD2A, MGARP, MIA3, MIB2, MICOS10-NBL1, MIER1, MINDY4, MKRN2, MLPH, MLXIPL, MLYCD, MMP14, MMS19, MOAP1, MON1B, MOSPD3, MPHOSPH9,
MPND, MPP2, MPP3, MPP4, MPZ, MPZL2, MPZL3, MRE11, MRPL18, MRPL40, MRPL51, MRPL57, MRPL58, MRPS23, MRPS27, MRPS34, MRPS5, MRPS7, MSMO1, MSRB2, MTA2, MTARC1, MTF2, MTHFD1, MTHFD1L,
MTLN, MTMR6, MTNR1B, MTREX, MTRF1L, MTX3, MUSK, MVP, MXRA8, MYBBP1A, MYBL2, MYBPC1, MYCBP, MYH10, MYH13, MYL11, MYL6, MYLK3, MYO1E, MYO1F, MYO7A, MYOC, MYOG, MYRIP, MZT2B,
NAA25, NAA40, NACC1, NAGPA, NANOS1, NANOS2, NASP, NBAS, NCEH1, NCKAP5L, NDP, NDRG1, NDUFA1, NDUFA5, NDUFAF2, NDUFB11, NDUFV1, NECAP2, NECTIN2, NECTIN4, NEDD1, NEFH, NEFM, NELFE, NETO1,
NEUROD1, NEUROG1, NFATC2IP, NFE2L1, NFE2L2, NFX1, NGF, NHLH1, NIPAL1, NIPAL4, NISCH, NKX2-8, NLRP4, NLRX1, NME2, NME3, NMNAT1, NNAT, NNMT, NOAZFP, NOC4L, NOP2, NOTCH2NLB, NPDC1, NPEPPS,
NPR1, NPRL3, NPVF, NR1I3, NR2C1, NR2E3, NRARP, NRL, NSDHL, NT5C, NUB1, NUBP2, NUDC, NUDT12, NUDT19, NUDT21, NUDT4, NUDT7, NUDT8, NUMBL, NVL, NXNL1, NYNRIN, ODAD3, ODF2,
OGA, OGG1, OIT3, OLFM1, OLFML2A, OLFML2B, OPN1LW, OPN1MW3, OPN1SW, OPRPN, OPTC, OPTN, OR10A4, OR10A5, OR5P2, OR5P3, OR8B8, OR8D1, OR8D2, ORMDL1, OS9, OSBPL9, OTOR, OTP, OTUB2,
OTUD4, OTUD7B, OTULINL, OTX1, OTX2, OXNAD1, P3H2, P3H3, PACS2, PACSIN2, PAFAH2, PAGR1, PAICS, PAIP2, PAK4, PALLD, PALS1, PALS2, PAPSS1, PARD6A, PATL1, PAX6, PAXIP1, PCBP2, PCCA,
PCDH15, PCGF6, PCID2, PCP4, PCSK5, PCSK7, PDAP1, PDCL3, PDE2A, PDE4C, PDE5A, PDE6A, PDE6B, PDE6C, PDE6G, PDE6H, PDE9A, PDGFD, PDXK, PDXP, PERM1, PERP, PEX11B, PEX5, PEX7,
PGM2L1, PGRMC2, PHC2, PHF20, PHF21B, PHLPP2, PHYHIPL, PIBF1, PID1, PIGM, PIGO, PIK3IP1, PINLYP, PITPNC1, PITX2, PKD2L1, PKM, PKP3, PLA2G2A, PLA2G4B, PLA2G4C, PLA2G4E, PLAG1, PLCB4, PLCH1,
PLEKHB1, PLEKHG4, PLEKHG6, PLGRKT, PLPPR3, PLS1, PNKD, PNN, PNO1, PNPLA2, PODN, POF1B, POGZ, POLR1D, POLR3B, POLR3E, POLR3GL, POMP, PORCN, POTEF, POU4F1, POU4F2, POU6F2, PPARGC1B, PPCDC,
PPDPF, PPEF1, PPEF2, PPFIBP2, PPIP5K1, PPP1R15B, PPP1R3C, PPP2R3A, PPP2R5A, PPP2R5C, PPP2R5D, PPP2R5E, PPP3CC, PPP4R3A, PPY, PRDM2, PRELID1, PRELID3B, PREX1, PRKACB, PRKCA, PRKN, PRMT6, PROM2, PRPF3,
PRPF38B, PRR11, PRR14, PRRC2B, PRRT2, PRSS36, PRTFDC1, PSEN1, PSIP1, PSMD12, PSMD3, PSME3IP1, PSMG1, PTBP2, PTCD3, PTGFR, PTH2R, PTK7, PTP4A3, PTPN1, PTPN11, PTPN12, PTPN13, PTPN2, PUS7,
PXMP2, PYGM, QTRT2, RAB17, RAB22A, RAB27A, RAB33B, RAB35, RAB43, RAB5B, RABGGTA, RABL2B, RAD54L2, RAI14, RALA, RALB, RALGAPB, RANBP3, RAPGEFL1, RARG, RASL12, RASSF2, RAX, RAX2, RBBP4,
RBL1, RBM17, RBM43, RBMXL1, RBP1, RBP3, RBPJ, RCC1, RCL1, RCVRN, RD3, RDH10, RDH11, RDH8, RDX, REEP5, REEP6, RELT, REPIN1, RERG, RETREG3, RGL4, RGMA, RGPD4, RGS16,
RGS20, RGS5, RGS9BP, RHBDD1, RHBDF2, RHCG, RHOA, RHOBTB2, RHOC, RHOD, RIN3, RING1, RIPPLY3, RMND5A, RNASE10, RNF10, RNF111, RNF123, RNF146, RNF166, RNF213, RNF4, RNF43, RNF7, RNPC3,
RNPS1, ROM1, RORA, RORB, RP1L1, RPAIN, RPAP1, RPAP3, RPE65, RPGR, RPGRIP1, RPL22, RPL27, RPL27A, RPL34, RPL36A, RPL39, RPL7, RPL7A, RPL7L1, RPL9, RPLP1, RPRD1A, RPRML, RPS11,
RPS15A, RPS16, RPS19, RPS24, RPS25, RPS27, RPS29, RPS3A, RPS5, RPS6KB1, RPUSD3, RRAD, RRH, RRM2B, RSBN1L, RSRC1, RSU1, RTBDN, RTN3, RTN4, RXRG, S100A12, S100A13, S100A8, S100A9,
SACK1B, SACK1C, SACK1G, SAMD11, SAMD7, SANBR, SARS2, SART3, SBNO2, SBSN, SBSPON, SCAF1, SCAMP2, SCAND3, SCAPER, SCARB2, SCGB1A1, SCIN, SCMH1, SCNN1A, SCNN1D, SCPEP1, SCYL1, SDF4, SDHA,
SDK2, SEC16B, SEC24A, SEC24B, SEH1L, SEMA4A, SEMA4D, SENP6, SEPTIN9, SERAC1, SERPINB1, SERPINB13, SERPINF1, SERPINI1, SETD3, SETX, SF1, SF3A3, SF3B2, SF3B5, SFRP2, SFRP5, SFT2D2, SFTPA2, SFXN3,
SGCD, SGMS2, SH2B1, SH2D3A, SH3BGRL2, SH3BP4, SH3RF1, SHLD2, SHQ1, SHROOM2, SIAH1, SIRT3, SIRT5, SIRT6, SIX3, SIX5, SIX6, SKA2, SKP1, SLC12A2, SLC12A4, SLC19A1, SLC19A2, SLC1A7, SLC22A3,
SLC24A1, SLC24A4, SLC24A5, SLC25A23, SLC25A24, SLC25A28, SLC25A33, SLC25A4, SLC25A5, SLC25A6, SLC26A2, SLC26A5, SLC27A3, SLC29A3, SLC29A4, SLC30A6, SLC35A5, SLC37A2, SLC37A4, SLC38A1, SLC38A2, SLC38A3, SLC38A5, SLC39A11, SLC39A6,
SLC44A1, SLC44A2, SLC45A3, SLC46A1, SLC47A1, SLC4A11, SLC4A4, SLC4A7, SLC6A4, SLC6A6, SLC6A8, SLC7A11, SLC7A8, SLPI, SLTM, SLU7, SMAD9, SMARCC1, SMCHD1, SMCR8, SMIM10, SMIM11, SMIM19, SMYD4, SNAP25,
SNRPD2, SNX27, SNX6, SOD2, SOX2, SOX7, SOX9, SPAG9, SPATC1L, SPATS2L, SPG11, SPG21, SPHK2, SPOUT1, SPPL2A, SPPL2B, SPRED1, SPRR1B, SPRR2A, SPRR2B, SPRR2D, SPRR3, SPSB3, SPTBN5, SPTSSA,
SRCIN1, SRD5A1, SRD5A3, SRFBP1, SRP54, SRPRB, SRRM2, SSBP3, SSBP4, SSH1, SSPN, SSTR2, SSU72, SSX2IP, ST6GALNAC3, ST6GALNAC5, STAG2, STAMBP, STAT2, STAT6, STAU2, STIM2, STK24, STK39, STOM,
STX1B, STX4, STXBP3, STXBP4, SUCLA2, SUMF2, SUPT16H, SUV39H1, SV2A, SYCP2, SYK, SYNCRIP, SYNE2, SYNPR, TAB2, TAB3, TADA2A, TAF15, TAF5L, TAF7L, TAFA2, TASOR2, TATDN1, TAX1BP1, TAX1BP3,
TBC1D7, TBCC, TBCE, TBPL1, TBX20, TCAIM, TCEAL6, TCF7L1, TCN2, TCOF1, TEAD2, TECPR1, TECR, TEF, TEN1, TENT5A, TESK1, TFAM, TFRC, TGFB1, TGFBR3, TGFBR3L, TGIF2, TGM3, THAP4,
THBS3, THEM5, THNSL2, THUMPD3, THY1, TICRR, TIGD6, TIMM50, TIMM8A, TJP3, TLNRD1, TM7SF2, TMBIM1, TMC2, TMEM114, TMEM131L, TMEM147, TMEM154, TMEM164, TMEM167B, TMEM169, TMEM185A, TMEM187, TMEM201, TMEM215,
TMEM245, TMEM268, TMEM38A, TMEM50B, TMEM51, TMEM53, TMEM60, TMEM87B, TMOD2, TMPO, TMPRSS11A, TMPRSS11F, TMPRSS2, TMPRSS3, TMSB15B, TMUB2, TMX2, TMX3, TNFAIP8L2-SCNM1, TNFRSF10A, TNFRSF11B, TNFRSF1A, TNFRSF21, TNFSF11, TNNC2,
TOLLIP, TOMM20, TOMM40, TOMM40L, TOMM7, TOR3A, TP53INP2, TPD52, TPM1, TPM4, TPPP3, TRAFD1, TRAP1, TRAPPC2L, TREX1, TRIM11, TRIM14, TRIM62, TRIM63, TRIOBP, TRMT10B, TRMT9B, TRNP1, TSC22D3, TSEN2,
TSEN34, TSG101, TSHZ2, TSPAN10, TTC39B, TTC5, TTK, TTLL1, TTR, TUBA1A, TUBB, TUBB2A, TUBD1, TUBGCP3, TUFT1, TULP1, TULP3, TUT1, TXN2, TXNDC5, TXNIP, TYW5, UBA7, UBL3, UBL5,
UBL7, UBN2, UBR3, UBXN4, UEVLD, UGT1A8, UGT2A2, UHMK1, ULK3, UNC119, UNG, UPF3A, UPK1B, UPK3BL1, USF3, USH1G, USP1, USP11, USP13, USP28, USP3, USP32, USP33, USP47, USP48,
USP49, USP9X, USP9Y, UTP14A, UVRAG, VARS2, VCAM1, VCL, VDAC2, VEZT, VILL, VMA22, VPS11, VPS26A, VPS26B, VPS35L, VPS36, VPS51, VPS53, VSX1, VWA2, WASHC2A, WBP1, WBP11, WDCP,
WDR1, WDR19, WDR36, WDR44, WDR48, WDR75, WDR76, WDR81, WDR83OS, WDR89, WIPF2, WNT5A, XIRP1, XIRP2, XKRX, XRCC1, YARS2, YIPF5, YTHDF3, YWHAZ, ZBTB1, ZBTB24, ZBTB40, ZBTB49, ZBTB9,
ZC2HC1A, ZC3H11A, ZDHHC13, ZFAND1, ZFAND5, ZFP30, ZFP82, ZFP90, ZFR, ZFYVE1, ZMYND8, ZNF185, ZNF197, ZNF2, ZNF200, ZNF211, ZNF232, ZNF233, ZNF234, ZNF253, ZNF256, ZNF266, ZNF280C, ZNF331, ZNF335,
ZNF354A, ZNF358, ZNF385A, ZNF414, ZNF440, ZNF473, ZNF480, ZNF484, ZNF518A, ZNF543, ZNF551, ZNF554, ZNF568, ZNF569, ZNF571, ZNF572, ZNF573, ZNF589, ZNF610, ZNF618, ZNF624, ZNF644, ZNF653, ZNF664, ZNF70,
ZNF704, ZNF780A, ZNF793, ZNF808, ZNF827, ZNF845, ZNF852, ZNHIT1, ZPLD1, ZRANB3, ZSCAN20
